# Human rhinovirus B27 1B

Organism: Homo sapiens
Source: Enrichr library Virus-Host PPI P-HIPSTer 2020
Set type: human proteins that interact, or are predicted to interact, with a virus or viral protein
Resource: http://phipster.org/

Genes (36):
VCAM1, STAT1, TIMD4, CD101, YWHAH, CFHR4, CSNK2A1, YWHAE, GRB2, YWHAB, C2, NPM1, CSMD1, CD8A, CD46, LAMA2, FN1, CSMD2, CFB, YWHAQ, ELAVL1, C4BPA, APP, YWHAG, SFN,
SVEP1, YWHAZ, SELP, CSMD3, CFH, ICAM1, CD55, CFHR5, STAT3, SRC, IGSF3
